# G0 to G1 transition (GO:0045023)

Organism: Homo sapiens
Source: miEAA, GO Annotations indirect mature

microRNAs (5):
hsa-miR-214-5p, hsa-miR-873-5p, hsa-let-7c-5p, hsa-miR-148b-3p, hsa-miR-512-5p
